Organism: Homo sapiens
Source: Enrichr library GO Molecular Function 2026
Set type: genes annotated to a Gene Ontology molecular function
Resource: http://www.geneontology.org/

Genes (21):
ANXA9, CHRFAM7A, CHRNA1, CHRNA10, CHRNA2, CHRNA3, CHRNA4, CHRNA5, CHRNA6, CHRNA7, CHRNA9, CHRNB1, CHRNB2, CHRNB3, CHRNB4, CHRND, CHRNE, CHRNG, DRD1, DRD4, DRD5

Gene list: Postsynaptic Neurotransmitter Receptor Activity (GO:0098960)
